# fibroma

Organism: Danio rerio
Source: Alliance of Genome Resources disease annotations
Evidence codes: IEA electronic annotation

A connective tissue benign neoplasm composed of fibrous or connective tissues that derives from mesenchymal tissue.

Associated genes (8):
- ccn2b (cellular communication network factor 2b): marker via orthology, IEA based on CCN2 (Hsa)
- brf1b (BRF1 general transcription factor IIIB subunit b): implicated via orthology, IEA based on Brf1 (Rno)
- antxr2b (ANTXR cell adhesion molecule 2b): implicated via orthology, IEA based on ANTXR2 (Hsa)
- serpine1 (serpin peptidase inhibitor, clade E (nexin, plasminogen activator inhibitor type 1), member 1): implicated via orthology, IEA based on SERPINE1 (Hsa)
- ccn2a (cellular communication network factor 2a): marker via orthology, IEA based on CCN2 (Hsa)
- antxr2a (ANTXR cell adhesion molecule 2a): implicated via orthology, IEA based on ANTXR2 (Hsa)
- pdgfra (platelet-derived growth factor receptor, alpha polypeptide): implicated via orthology, IEA based on PDGFRA (Hsa)
- brf1a (BRF1 general transcription factor IIIB subunit a): implicated via orthology, IEA based on Brf1 (Rno)

Further genes annotated to more specific terms (18):
- opcml (opioid binding protein/cell adhesion molecule-like)
- nuak1b (NUAK family, SNF1-like kinase, 1b)
- col4a1 (collagen, type IV, alpha 1)
- gstm.1 (glutathione S-transferase mu, tandem duplicate 1)
- col6a3 (collagen, type VI, alpha 3)
- apc (APC regulator of WNT signaling pathway)
- tnrc6ba (trinucleotide repeat containing adaptor 6Ba)
- bet1l (Bet1 golgi vesicular membrane trafficking protein like)
- nuak1a (NUAK family, SNF1-like kinase, 1a)
- tsc2 (TSC complex subunit 2)
- irs1 (insulin receptor substrate 1)
- dapk1 (death associated protein kinase 1)
- tnrc6bb.1 (trinucleotide repeat containing adaptor 6Bb.1)
- gstm.2 (glutathione S-transferase mu tandem duplicate 2)
- ada (adenosine deaminase)
- bcl2l1 (BCL2 like 1)
- col4a2 (collagen, type IV, alpha 2)
- men1 (multiple endocrine neoplasia I)

Identifier: DOID:0050871
Synonyms: fibromas; fibromatoses; fibromatosis; Fibromyxoma; fibromyxomas; myxofibroma
Parent terms: is a connective tissue benign neoplasm; is a Fibrous Tissue Neoplasms
Child terms with annotated genes: uterine fibroid (16); ossifying fibroma (1); Aggressive Fibromatosis (1)
